Gene set: positive regulation of Notch signaling pathway
Species: Homo sapiens
Database: Harmonizome dataset GO Biological Process Annotations 2025
Description: Any process that activates or increases the frequency, rate or extent of the Notch signaling pathway. (Gene Ontology, GO_0045747)
Link: http://amigo.geneontology.org/amigo/term/GO:0045747
Set type: biological process
Association: gene-biological process associations from curated gene annotations
Measurement: association by literature curation

Genes (34):
- AAK1 (AP2 associated kinase 1)
- ACVRL1 (activin A receptor like type 1)
- BMP2K (BMP2 inducible kinase)
- CCN3 (cellular communication network factor 3)
- DLL1 (delta like canonical Notch ligand 1)
- DLL4 (delta like canonical Notch ligand 4)
- ENHO (energy homeostasis associated)
- EPN2 (epsin 2)
- GATA5 (GATA binding protein 5)
- GDF2 (growth differentiation factor 2)
- IL6ST (interleukin 6 cytokine family signal transducer)
- ITGB1BP1 (integrin subunit beta 1 binding protein 1)
- JAG1 (jagged canonical Notch ligand 1)
- JAG2 (jagged canonical Notch ligand 2)
- MESP1 (mesoderm posterior bHLH transcription factor 1)
- NANOS3 (nanos C2HC-type zinc finger 3)
- NOD2 (nucleotide binding oligomerization domain containing 2)
- NOTCH2NLB (notch 2 N-terminal like B)
- NOTCH2NLC (notch 2 N-terminal like C)
- PDCD10 (programmed cell death 10)
- POGLUT1 (protein O-glucosyltransferase 1)
- PRKCI (protein kinase C iota)
- RMP64 (ribonuclease MRP subunit p64)
- ROBO1 (roundabout guidance receptor 1)
- ROBO2 (roundabout guidance receptor 2)
- SRC (SRC proto-oncogene, non-receptor tyrosine kinase)
- STAT3 (signal transducer and activator of transcription 3)
- TGFB2 (transforming growth factor beta 2)
- TM2D3 (TM2 domain containing 3)
- TP63 (tumor protein p63)
- TSPAN14 (tetraspanin 14)
- TSPAN5 (tetraspanin 5)
- WNT1 (Wnt family member 1)
- ZMIZ1 (zinc finger MIZ-type containing 1)
